dilated cardiomyopathy 1V
Xenopus laevis, Alliance of Genome Resources disease annotations

A dilated cardiomyopathy that has material basis in mutation in the PSEN2 gene on chromosome 1q31-q42.

Identifier: DOID:0110427
Synonyms: CMD1V
Parent terms: is a autosomal dominant disease; is a dilated cardiomyopathy
Evidence codes: IEA electronic annotation

Associated genes (2):
- psen2.L (presenilin 2 L homeolog): implicated via orthology, IEA based on PSEN2 (Hsa)
- psen2.S (presenilin 2 S homeolog): implicated via orthology, IEA based on PSEN2 (Hsa)
